RMEL
Caenorhabditis elegans, WormBase anatomy annotations

Ring motor neuron

Identifier: WBbt:0005025
Parent terms: is a RME; is a head neuron; part of anterior ganglion (post)

Genes expressed here (47):
- gpla-1 (Bursicon): WBPaper00065640 | enriched, WBPaper00065841
- sox-2 (HMG box domain-containing protein;Transcription factor sox-2): WBPaper00047042; WBPaper00048517 | enriched, WBPaper00061340; WBPaper00065841
- ceh-44 (Homeobox protein cut-like ceh-44): WBPaper00060123 | enriched, WBPaper00061340
- mod-1 (Serotonin-gated chloride channel mod-1): WBPaper00041535 | enriched, WBPaper00065841
- msi-1 (RNA-binding protein Musashi homolog 1): WBPaper00045009
- lim-6 (LIM/homeobox protein lim-6): WBPaper00003509; WBPaper00060123 | enriched, WBPaper00061340; WBPaper00061651; WBPaper00065841
- ceh-27 (Homeobox domain-containing protein): WBPaper00060123 | enriched, WBPaper00061340; WBPaper00061651; WBPaper00065841
- zag-1 (Zinc finger E-box-binding homeobox protein zag-1): WBPaper00055360; WBPaper00060123
- ckr-1 (G-protein coupled receptors family 1 profile domain-containing protein): WBPaper00062494
- unc-9 (Innexin;Innexin unc-9): WBPaper00034741 | enriched, WBPaper00065841
- unc-47 (Vesicular GABA transporter): WBPaper00002911; WBPaper00003619; WBPaper00050266 | enriched, WBPaper00061340; WBPaper00061651; WBPaper00065841
- unc-7 (Innexin;Innexin unc-7): WBPaper00034741
- alr-1 (Homeobox ARX homolog alr-1): WBPaper00025052; WBPaper00060123 | enriched, WBPaper00061340; WBPaper00065841
- abi-1 (SH3 domain-containing protein): WBPaper00032514
- unc-46 (Lysosome-associated membrane glycoprotein 5): WBPaper00050266; WBPaper00060815 | enriched, WBPaper00061340; WBPaper00061651; WBPaper00065841
- clh-6 (Chloride channel protein): WBPaper00004547
- ceh-32 (Homeobox protein ceh-32): WBPaper00060123 | enriched, WBPaper00061340; WBPaper00061651; WBPaper00065841
- add-1 (Adducin-related protein 1;Class II aldolase/adducin N-terminal domain-containing protein): WBPaper00040733
- AH9.6 (uncharacterized protein): enriched, WBPaper00061340; WBPaper00061651
- cam-1 (Tyrosine-protein kinase receptor cam-1): WBPaper00003851; WBPaper00037046 | enriched, WBPaper00061340
- dhrr-1 (G_PROTEIN_RECEP_F2_4 domain-containing protein): enriched, WBPaper00061340; WBPaper00061651
- lin-41 (Protein lin-41): WBPaper00061922
- ceh-48 (One cut domain family member): WBPaper00060123 | enriched, WBPaper00061340
- glr-5 (GLutamate Receptor family (AMPA)): WBPaper00004567 | enriched, WBPaper00065841
- wrk-1 (Ig-like domain-containing protein): WBPaper00033047
- exc-7 (RRM domain-containing protein): WBPaper00058767 | enriched, WBPaper00061340
- lim-7 (LIM/homeobox protein lim-7): WBPaper00060123 | enriched, WBPaper00061340
- ceh-5 (Homeobox protein ceh-5): WBPaper00059932 | enriched, WBPaper00061340
- glr-4 (GLutamate Receptor family (AMPA)): WBPaper00060815
- npr-10 (G-protein coupled receptors family 1 profile domain-containing protein): WBPaper00061871
- tpan-1 (Antitoxin): enriched, WBPaper00061340; WBPaper00061651
- madd-4 (Protein madd-4): WBPaper00040335 | enriched, WBPaper00061340; WBPaper00065841
- srab-4 (Serpentine Receptor, class AB (Class A-like)): WBPaper00024667
- nmr-1 (LITAF domain-containing protein): WBPaper00060815 | enriched, WBPaper00065841
- srg-14 (Serpentine receptor class gamma-14): WBPaper00053510
- ntr-2 (Nematocin receptor 2): WBPaper00041684
- rig-4 (Protein sidekick homolog): WBPaper00033047 | enriched, WBPaper00061340; WBPaper00065841
- dsh-1 (DiSHevelled related): WBPaper00037046
- rig-6 (Contactin rig-6): WBPaper00033047
- ser-2 (G-protein coupled receptors family 1 profile domain-containing protein;Tyramine receptor Ser-2): WBPaper00006180; WBPaper00024620; WBPaper00060815 | enriched, WBPaper00061340; WBPaper00061651; WBPaper00065841
- odr-2 (Homolog of Odr-2 (Two);Protein quiver;Protein sleepless): WBPaper00004498 | enriched, WBPaper00061340; WBPaper00061651; WBPaper00065841
- snf-11 (Transporter): WBPaper00024600; WBPaper00027352; WBPaper00050266 | enriched, WBPaper00061340; WBPaper00061651; WBPaper00065841
- glr-1 (Glutamate receptor 1): WBPaper00002309; WBPaper00060815 | enriched, WBPaper00061340
- acr-14 (AcetylCholine Receptor): WBPaper00025141
- unc-25 (Glutamate decarboxylase;Glutamate decarboxylase 1): WBPaper00001759; WBPaper00003350; WBPaper00003619; 3 more | enriched, WBPaper00061340; WBPaper00061651; WBPaper00065841
- ahr-1 (Aryl hydrocarbon receptor protein 1): WBPaper00013450; WBPaper00006431 | enriched, WBPaper00061340; WBPaper00065841
- gplb-1 (Glycoprotein hormone subunit beta domain-containing protein): WBPaper00065640

Genes expressed here: WBPaper00060123 (10):
ceh-100, ceh-21, ceh-30, ceh-38, ceh-39, ceh-41, ceh-58, ceh-74, ceh-82, ceh-88

Genes expressed here: enriched, WBPaper00061340; WBPaper00065841 (31):
ZC15.10, F13E9.11, hot-8, fmil-1, ptr-5, cfz-2, sol-2, avr-15, C53C11.5, F36H9.7, sul-1, gopc-1, F13H10.1, nlp-71, M70.3, F26A1.3, F38B6.6, shw-1, Y6B3B.7, K01F9.2, acr-9, hot-1, B0198.2, daf-37, iglr-3,
frm-3, pes-4, eva-1, B0563.1, fmi-1, kal-1

Genes expressed here: enriched, WBPaper00061340 (238):
R04B3.2, asp-4, scl-2, gogo-1, mec-7, F32D8.15, snap-1, tsp-20, unc-79, F49H12.3, lron-11, Y106G6G.2, C13F10.5, F38B6.3, tiam-1, str-249, nlp-10, C40A11.4, Y59C2A.1, M05D6.3, klu-1, nssp-60, D2005.6, asm-2, F47G4.4,
cbp-2, B0222.15, T28D6.4, tsp-7, Y54E10BL.3, rcq-5, clc-7, F18A11.5, ttr-3, nssp-84, syd-9, tbc-18, ZC443.4, nmtn-1, flp-5, rab-19, syd-1, atln-2, F59B8.1, mig-13, lron-13, C15H11.11, C39F7.1, tspo-1, C13G3.1,
F53A2.1, C44B11.6, T24D5.2, nlr-1, nssp-56, rab-3, nssp-42, gpc-2, ccdc-149, ZK1067.4, unc-16, ZK287.1, C31H1.1, cnd-1, C14A11.5, T24B8.4, C01G5.25, Y69A2AR.1, K10C8.4, C05E11.3, twk-7, lelo-3, F11C7.2, clec-99, eat-16,
mig-10, Y47H10A.4, C40H5.2, mps-2, rab-37, Y51H4A.1, rabi-1, slc-17.1, nrsn-1, bris-1, cab-1, gpr-158, fbxb-44, C32B5.6, ina-1, fbxb-74, F57C9.6, nssp-6, lon-2, rgs-6, ugt-50, M60.6, F38E1.6, ceh-24, spig-12,
C31H5.5, acp-1, C07E3.4, F56F10.2, K08E7.6, C32B5.18, cccp-1, R01H2.7, lgx-1, ZC443.2, enu-3.5, F25E5.16, T04A8.18, hlh-13, lgc-52, feh-1, C32B5.7, sdz-10, cdh-9, hinf-1, scl-1, T23D8.3, tbc-7, W01C8.5, nlp-57,
dhs-30, F11C1.7, pqe-1, M7.8, T23F6.3, ser-7, B0250.18, pmp-3, F16B12.1, coh-1, mab-20, C46H11.10, kmo-2, C11H1.7, ZK1290.14, T10B5.4, dop-3, jkk-1, ssq-1, aha-1, M117.1, H09G03.1, fbxb-42, C34E11.2, scl-3,
rsf-1, M176.5, cgef-1, dbl-1, unc-41, F36H1.3, F39B2.3, C11E4.6, ape-1, F28E10.1, cdka-1, C18D1.2, C05G5.5, tre-3, trpa-2, C54E10.6, cal-4, F48E3.6, pgal-1, uev-1, nlp-35, F32B4.5, igcm-4, del-8, spe-12,
T14B4.8, Y38H6A.5, T02E1.8, kpc-1, zmp-5, unc-1, K02E10.5, F40F8.1, T06F4.1, F57H12.5, cank-26, blos-9, fbxb-43, nlp-64, Y73F8A.5, F21F3.6, ric-19, F54E4.3, grd-4, calf-1, mina-1, W01A11.7, Y37E11AL.2, glna-3, B0511.2,
F55C12.4, atat-2, F14H3.4, flp-9, str-144, C36B1.11, crml-1, soap-1, pct-1, hil-7, kri-1, ipla-3, Y32H12A.6, fbxb-77, acr-12, parg-2, Y64G10A.7, unc-104, nrx-1, pdxk-1, F22F4.5, F15G9.1, jnk-1, T04F8.9, ccr-4,
srh-125, F36H1.11, ubh-2, atf-2, sng-1, far-1, pghm-1, sbt-1, cdh-1, lin-2, glt-1, mig-39, Y50E8A.5

Genes expressed here: enriched, WBPaper00061340; WBPaper00061651; WBPaper00065841 (7):
EGAP1.1, egl-21, vap-1, lev-1, nhr-67, F14F9.5, fkh-10

Genes expressed here: enriched, WBPaper00061651 (9):
- unc-54 (Myosin-4)
- H10D18.5 (DUF7153 domain-containing protein)
- cox-5B (COX5B-domain-containing protein)
- T04A11.1 (Phenazine biosynthesis-like domain-containing protein)
- C08G5.7 (EGF-like domain-containing protein;GED domain-containing protein)
- unc-43 (Calcium/calmodulin-dependent protein kinase II association-domain domain-containing protein;Calcium/calmodulin-dependent protein kinase type II)
- W03G11.4 (uncharacterized protein)
- ctc-1
- mab-21 (Protein male abnormal 21)

Genes expressed here: enriched, WBPaper00061651; WBPaper00065841 (17):
- C17F4.8 (BTB domain-containing protein)
- DH11.5 (C2 domain-containing protein)
- H01G02.3 (Activin_recp domain-containing protein)
- hot-7 (Homolog of Odr-2 (Two))
- K07C11.8 (uncharacterized protein)
- magu-2 (MAGUK p55 subfamily member 5)
- nlp-52 (Neuropeptide-Like Protein)
- nlp-78 (Neuropeptide-Like Protein)
- nlp-81 (Neuropeptide-Like Protein)
- nssp-19 (Neuropeptide-Like Protein)
- nuc-1 (Deoxyribonuclease-2)
- R10H10.4 (DUF3149 domain-containing protein)
- ric-7 (CRAL-TRIO domain-containing protein;DUF1336 domain-containing protein;uncharacterized protein)
- T05H10.1 (Ubiquitin carboxyl-terminal hydrolase 47)
- T20B3.14 (Neuropeptide-Like Protein)
- Y10G11A.1 (5'-nucleotidase)
- ZK742.6 (uncharacterized protein)

Genes expressed here: enriched, WBPaper00065841 (126):
- Y37F4.7 (ORF6)
- myo-6 (Myosin motor domain-containing protein;Myosin_tail_1 domain-containing protein)
- F52H2.3 (uncharacterized protein)
- F38G1.3 (Protein quiver)
- ilys-4 (lysozyme)
- T07A9.12 (uncharacterized protein)
- VB0395L.1 (Aminopeptidase N-like N-terminal domain-containing protein)
- dmsr-3 (G-protein coupled receptors family 1 profile domain-containing protein)
- F57B1.5 (MARVEL domain-containing protein)
- C17H12.12 (BTB domain-containing protein)
- nssp-50 (uncharacterized protein)
- cah-2 (Putative carbonic anhydrase-like protein 2)
- acr-23 (Acetylcholine receptor monepantel-1;Betaine receptor acr-23)
- D1005.6 (Late embryogenesis abundant protein, LEA-14)
- egl-36 (Potassium voltage-gated channel protein egl-36)
- lgc-54 (Ligand-Gated ion Channel)
- C17H12.3 (Protein-tyrosine phosphatase)
- C06E7.2 (uncharacterized protein)
- C45G9.8 (uncharacterized protein)
- irk-2 (Inward rectifier potassium channel irk-1)
- Y47A7.2 (Venom polypeptide)
- srw-94 (G-protein coupled receptors family 1 profile domain-containing protein)
- C17E4.10 (PRKC apoptosis WT1 regulator protein)
- F36G3.3 (LITAF domain-containing protein)
- gmeb-2 (SAND domain-containing protein)
- F31A3.5 (Serine/arginine repetitive matrix protein 1)
- M142.5 (AD domain-containing protein)
- sre-6 (Serpentine receptor class epsilon-6)
- gar-1 (G-protein coupled receptors family 1 profile domain-containing protein;putative muscarinic acetylcholine receptor gar-1)
- drn-1 (GTP-binding protein drn-1)
- agr-1 (Agrin)
- F02A9.1 (uncharacterized protein)
- F18E9.1 (ELM2 domain-containing protein)
- C17F4.11 (DUF488 family protein)
- C50D2.6 (CPG4 domain-containing protein)
- flp-21 (GLGPRPLRF-amide)
- nmy-3 (Myosin motor domain-containing protein)
- H09F14.1 (G-protein coupled receptors family 1 profile domain-containing protein)
- F49E10.4 (Mitochondria-eating protein)
- Y44A6D.6 (uncharacterized protein)
- kcnl-4 (Calmodulin-binding domain-containing protein)
- Y119D3B.10 (ncRNA)
- T12A7.2 (EGF-like domain-containing protein)
- snf-1 (Sodium: Neurotransmitter symporter Family)
- gpa-14 (Guanine nucleotide-binding protein alpha-14 subunit)
- ttc-39B (Tetratricopeptide repeat protein ttc-39B)
- flp-11 (SPLDEEDFAPESPLQ-amide)
- srlf-5 (SXP/RAL-2 family protein Ani s 5-like cation-binding domain-containing protein)
- Y57G11C.46 (Serpentine Receptor, class T)
- C40H1.8 (Fungal lipase-type domain-containing protein)
- lgc-55 (Ligand-Gated ion Channel)
- F16C3.1 (G-protein coupled receptors family 1 profile domain-containing protein)
- C07C7.1 (uncharacterized protein)
- unc-32 (V-type proton ATPase 116 kDa subunit a 1)
- gpa-4 (Guanine nucleotide-binding protein alpha-4 subunit)
- D1022.9 (uncharacterized protein)
- Y13C8A.4 (pseudo)
- Y37E11AL.1 (G-protein coupled receptors family 1 profile domain-containing protein)
- lip-1 (Dual specificity protein phosphatase lip-1)
- mgl-1 (G-protein coupled receptors family 3 profile domain-containing protein;putative metabotropic glutamate receptor mgl-1)
- mct-6 (Major facilitator superfamily (MFS) profile domain-containing protein)
- Y116A8C.465 (uncharacterized protein)
- twk-11 (Potassium channel domain-containing protein)
- die-1 (C2H2-type domain-containing protein)
- ctdh-1 (CalciTonin/Diuretic Hormone 31)
- K11E4.6 (G_PROTEIN_RECEP_F1_2 domain-containing protein)
- C09E7.10 (uncharacterized protein)
- T19D7.5 (uncharacterized protein)
- T02E9.5 (uncharacterized protein)
- frpr-15 (G-protein coupled receptors family 1 profile domain-containing protein)
- gpa-2 (Guanine nucleotide-binding protein alpha-2 subunit)
- ace-3 (Carboxylic ester hydrolase)
- T05H4.3 (U2A'/phosphoprotein 32 family A C-terminal domain-containing protein)
- ckr-2 (G-protein coupled receptors family 1 profile domain-containing protein)
- F40A3.6 (uncharacterized protein)
- C05D10.4 (SAM domain-containing protein)
- Y37E11AL.15 (ncRNA)
- flp-7 (TPMQRSSMVRF-amide 2)
- igcm-2 (B-cell receptor CD22-like)
- frpr-3 (G-protein coupled receptors family 1 profile domain-containing protein)
- W05G11.8 (ncRNA)
- nlp-40 (Peptide P4)
- vab-1 (Ephrin receptor 1)
- droe-4 (dietary restriction over expressed)
- hic-1 (Lens fiber membrane intrinsic protein)
- nep-21 (Neprilysin-2;Neprilysin-21)
- Y11D7A.1 (pseudo)
- dct-19 (CUB-like domain-containing protein)
- cah-3 (Putative carbonic anhydrase 3)
- T14G8.4 (Transformation transcription protein)
- srx-17 (7TM GPCR serpentine receptor class x (Srx) domain-containing protein)
- appg-1 (Activated in Blocked Unfolded protein response;Cysteine rich repeat-containing domain protein)
- F31D5.6 (NfeD domain-containing protein)
- ensh-1 (Fibrinogen C-terminal domain-containing protein)
- ser-6 (G-protein coupled receptors family 1 profile domain-containing protein)
- kle-2 (Condensin-2 complex subunit kle-2)
- srx-41 (7TM GPCR serpentine receptor class x (Srx) domain-containing protein)
- nssp-64 (neuronal small secreted protein)
- F54E4.4 (ShKT domain-containing protein)
- col-186 (Nematode cuticle collagen N-terminal domain-containing protein)
- C54G4.5 (uncharacterized protein)
- cpx-1 (Putative complexin-1)
- col-99 (Cuticle collagen 99;Putative cuticle collagen 99)
- dyc-1 (Dystrophin-like protein 1)
- dbd-14 (DB domain-containing protein)
- gbb-2 (Gamma-aminobutyric acid type B receptor subunit 2)
- Y116A8C.44 (uncharacterized protein)
- T01B10.5 (uncharacterized protein)
- mtcl-1 (Girdin)
- dhc-3 (Dynein Heavy Chain)
- nssp-11 (UPAR/Ly6 domain-containing protein)
- srh-46 (Serpentine Receptor, class H)
- vps-54 (Vacuolar protein sorting-associated protein 54)
- F14F9.8 (FIP (Fungus-Induced Protein) Related)
- B0034.5 (G-protein coupled receptors family 1 profile domain-containing protein)
- F46F3.3 (Attacin_C domain-containing protein;Cadherin_C domain-containing protein;Neuropeptide-Like Protein)
- smvt-1 (Sodium-dependent multivitamin transporter)
- K06A4.2 (uncharacterized protein)
- C16B8.2 (uncharacterized protein)
- cyp-33C2 (CYtochrome P450 family)
- gar-3 (Muscarinic acetylcholine receptor gar-3)
- F59G1.4 (LisH domain-containing protein;VQ domain-containing protein)
- frpr-5 (G-protein coupled receptors family 1 profile domain-containing protein;G_PROTEIN_RECEP_F1_2 domain-containing protein)
- F02A9.7 (CX domain-containing protein)
- osta-2 (Organic solute transporter alpha-like protein 2)
- sup-12 (RRM domain-containing protein)
